# retinal artery occlusion

Organism: Xenopus tropicalis
Source: Alliance of Genome Resources disease annotations
Evidence codes: IEA electronic annotation

Sudden ISCHEMIA in the RETINA due to blocked blood flow through the CENTRAL RETINAL ARTERY or its branches leading to sudden complete or partial loss of vision, respectively, in the eye.

Associated genes (4):
- f5 (coagulation factor V (proaccelerin, labile factor)): implicated via orthology, IEA based on F5 (Hsa)
- plg (plasminogen): marker via orthology, IEA based on LPA (Hsa)
- il6 (interleukin 6): implicated via orthology, IEA based on IL6 (Hsa)
- il10 (interleukin 10): implicated via orthology, IEA based on IL10 (Hsa)

Identifier: DOID:8483
Synonyms: Retinal Artery Occlusions
Parent terms: is a retinal vascular occlusion; is a Arterial Occlusive Diseases
